Organism: Homo sapiens
Source: Harmonizome dataset Rummagene Transcription Factor Associations 2026
Set type: transcription factor
Association: gene-transcription factor associations from automated text-mining of biomedical literature
Measurement: association by text-mining

Genes (43):
MYRF, ZNF649, LIN54, ZBTB20, LHX2, ZNF595, HOXA2, THRB, TSHZ3, ZNF358, NFIA, GLI4, ZNF227, HMX1, MZF1, ZNF518A, SHOX, PRDM6, POU3F3, GSX2, MSANTD1, ZNF75D, ZNF84, ZNF268, ZNF418,
ZNF551, ZNF83, THRA, MKX, ZNF808, DMBX1, ZNF727, CENPT, BHLHA9, ZNF397, THAP9, DMRT3, ZNF644, NR2E3, FOXO4, TEAD1, FLYWCH1, ZBTB8B

Set: PMC12464728-HSR2-8-e71283-s008.pdf-382-ZNF100_ZNF100
Study: PMC12464728
